Organism: Mus musculus
Source: RegNetwork

Targets (17):
Acan, Btf3, C77370, Cacna2d1, Cnbp, Cops7b, Cux1, Eif4e2, Eif5, Hecw2, Il2, Myod1, Ndst2, Ptp4a2, Rusc2, Sh3bgrl3, Zbtb4

Regulator: mmu-miR-27a-5p
